# Intestine_Jinawath04_75genes_DownRegulated

Organism: Homo sapiens
Source: GeneSigDB
Tissue: Intestine
Study organism: Human
Platform: Custom cDNA Array
Source paper: PMID 15273739, Table21

Table 2. The 75 most downregulated genes in diffuse-type gastric cancera a The 75 representative downregulated genes were sorted by their expression ratio ranging from the lowest. b Gene functions were summarized from literature sources or according to LocusLink in NCBI (www.ncbi.nlm.nih.gov/LocusLink). c GenBank Accession number. d Median of log 2-transformed expression ratio of diffuse-type gastric cancer cases

Genes (71):
- ACSS2 (acyl-CoA synthetase short chain family member 2)
- ADH1C (alcohol dehydrogenase 1C (class I), gamma polypeptide)
- AKR1B10 (aldo-keto reductase family 1 member B10)
- AKR1C2 (aldo-keto reductase family 1 member C2)
- AKR1C3 (aldo-keto reductase family 1 member C3)
- AKR1C4 (aldo-keto reductase family 1 member C4)
- ALDH3A1 (aldehyde dehydrogenase 3 family member A1)
- ARID4B (AT-rich interaction domain 4B)
- ASPRV1 (aspartic peptidase retroviral like 1)
- ATP2A3 (ATPase sarcoplasmic/endoplasmic reticulum Ca2+ transporting 3)
- B3GALT4 (beta-1,3-galactosyltransferase 4)
- BICDL1 (BICD family like cargo adaptor 1)
- C5 (complement C5)
- CA2 (carbonic anhydrase 2)
- CBLIF (cobalamin binding intrinsic factor)
- CHGA (chromogranin A)
- CLPS (colipase)
- CPA2 (carboxypeptidase A2)
- CRIPAK
- CXCL17 (C-X-C motif chemokine ligand 17)
- CYP3A7 (cytochrome P450 family 3 subfamily A member 7)
- EFNA5 (ephrin A5)
- ERBIN (erbb2 interacting protein)
- FABP1 (fatty acid binding protein 1)
- FAM3B (FAM3 metabolism regulating signaling molecule B)
- FBP1 (fructose-bisphosphatase 1)
- FCGBP (Fc gamma binding protein)
- FKBP5 (FKBP prolyl isomerase 5)
- FRY (FRY microtubule binding protein)
- GALNT6 (polypeptide N-acetylgalactosaminyltransferase 6)
- GKN1 (gastrokine 1)
- GPAT3 (glycerol-3-phosphate acyltransferase 3)
- GSTA1 (glutathione S-transferase alpha 1)
- GSTA3 (glutathione S-transferase alpha 3)
- HMGCS2 (3-hydroxy-3-methylglutaryl-CoA synthase 2)
- HPGD (15-hydroxyprostaglandin dehydrogenase)
- IL1R2 (interleukin 1 receptor type 2)
- KRT20 (keratin 20)
- LTF (lactotransferrin)
- LYPD6B (LY6/PLAUR domain containing 6B)
- MAL (mal, T cell differentiation protein (MAL blood group))
- MAP7D2 (MAP7 domain containing 2)
- MORN3 (MORN repeat containing 3)
- MT1F (metallothionein 1F)
- MT1X (metallothionein 1X)
- MT2A (metallothionein 2A)
- PGC (progastricsin)
- PLEKHG5 (pleckstrin homology and RhoGEF domain containing G5)
- PPARA (peroxisome proliferator activated receptor alpha)
- PPFIBP2 (PPFIB scaffold protein 2)
- PSCA (prostate stem cell antigen)
- REG1A (regenerating family member 1 alpha)
- REG1B (regenerating family member 1 beta)
- REG3A (regenerating family member 3 alpha)
- RHOBTB1 (Rho related BTB domain containing 1)
- RNASE1 (ribonuclease A family member 1, pancreatic)
- SH3BGRL2 (SH3 domain binding glutamate rich protein like 2)
- SIDT2 (SID1 transmembrane family member 2)
- SLC7A8 (solute carrier family 7 member 8)
- SYTL1 (synaptotagmin like 1)
- SYTL2 (synaptotagmin like 2)
- SYTL5 (synaptotagmin like 5)
- TFF1 (trefoil factor 1)
- TFF2 (trefoil factor 2)
- THSD4 (thrombospondin type 1 domain containing 4)
- TMT1A (thiol methyltransferase 1A)
- UBL3 (ubiquitin like 3)
- UGT1A1 (UDP glucuronosyltransferase family 1 member A1)
- VSIG2 (V-set and immunoglobulin domain containing 2)
- VSIR (V-set immunoregulatory receptor)
- ZBTB7C (zinc finger and BTB domain containing 7C)
